Gene list: Driver genes in PANET
Species: Homo sapiens
Database: IntOGen compendium of mutational cancer drivers
Parent terms: is a Cancer driver genes, all tumour types

Drivers (10):
- ATM (ATM serine/threonine kinase): activating, (5% of 81 samples, PCAWG_WGS_PANC_ENDOCRINE)
- ATRX (ATRX chromatin remodeler): loss of function, (10% of 81 samples, PCAWG_WGS_PANC_ENDOCRINE)
- DAXX (death domain associated protein): loss of function, (14% of 81 samples, PCAWG_WGS_PANC_ENDOCRINE)
- KMT2C (lysine methyltransferase 2C): activating, (2% of 81 samples, PCAWG_WGS_PANC_ENDOCRINE)
- MEN1 (menin 1): loss of function, (26% of 81 samples, PCAWG_WGS_PANC_ENDOCRINE)
- MTOR (mechanistic target of rapamycin kinase): activating, (2% of 81 samples, PCAWG_WGS_PANC_ENDOCRINE)
- PTEN (phosphatase and tensin homolog): loss of function, (7% of 81 samples, PCAWG_WGS_PANC_ENDOCRINE)
- SETD2 (SET domain containing 2, histone lysine methyltransferase): loss of function, (7% of 81 samples, PCAWG_WGS_PANC_ENDOCRINE)
- SMARCB1 (SWI/SNF related BAF chromatin remodeling complex subunit B1): activating, (2% of 81 samples, PCAWG_WGS_PANC_ENDOCRINE)
- TSC2 (TSC complex subunit 2): activating, (2% of 81 samples, PCAWG_WGS_PANC_ENDOCRINE)
